Term: exocrine gland
Species: Homo sapiens
Database: TISSUES (Jensen lab), knowledge channel; confidence from 1 to 5
Description: An externally secreting gland, such as a salivary gland or sweat gland that releases its secretions directly or through a duct.
Identifier: BTO:0000765
Parent terms: is a gland
Child terms with annotated genes: salivary gland (87); sweat gland (1)
Aspect: BrendaTissueOBO

Genes annotated directly: confidence 4, UniProtKB-RC (88):
EXOSC6 MTUS1 EMC1 SLC7A6 KDM3A TSPAN9 SIX2 TRAK1 MUC5B ALDH1A3 GSDMD FIGN RPL22 SPR AMACR HTN3 ZNF766 MUC5AC ANO9 KIF2A FAM114A1 KLK1 H6PD ST3GAL1 PHKG1
ZMYND8 VGLL4 PRR27 WDR5 RPS17 PRH2 SLPI POU6F1 HTN1 PIWIL4 GPC1 SIPA1L2 RTP2 MEIS3 MPP2 AFMID SPRR3 C1QTNF3 PRKACB ZNF274 SMR3B FBXW7 CEP120 NPHP3 GALNT3
LPO ZBTB7B PRH1 SHPRH CST5 SLC12A8 THOC2 BPIFA2 CD46 GDPGP1 ALDH3B2 PCNX4 B2RA73_HUMAN TRIM7 BTG1 EDA GET3 HSPB7 APOL2 RNF150 HOXA10 OVOL1 KIF16B CST4 PDS5A
TEP1 MYO6 SLC25A28 PM20D2 MIGA1 BPIFB1 CLUH MIA2 DGCR8 DNAJC7 RILPL2 GALNT1 MUC7
